thyroid hormone metabolic process
Mus musculus, miEAA, miRPathDB GO Biological process mature

microRNAs (12):
- mmu-miR-511-5p
- mmu-miR-449a-5p
- mmu-miR-582-5p
- mmu-miR-135a-5p
- mmu-miR-34c-5p
- mmu-miR-449b
- mmu-miR-449c-5p
- mmu-miR-34a-5p
- mmu-miR-23a-3p
- mmu-miR-23b-3p
- mmu-miR-532-5p
- mmu-miR-135b-5p
